Gene list: rhabdomere (GO:0016028)
Species: Drosophila melanogaster
Database: FlyEnrichr library GO Cellular Component 2018
Set type: genes annotated to a Gene Ontology cellular component

Genes (32):
ninaE ninaC WASp rtp prom norpA inaF-B Xport-B Galphaq trpl Sec5 Gbeta76C Sec8 Mob2 Trpgamma didum Cam Ggamma30A Arr1 inaC Rac1 trp crb ktub Arr2
inaD Rh6 Rh5 chp Cdc42 Sec6 rdgB
